glutamate secretion
Macaca mulatta, Gene Ontology annotations

The controlled release of glutamate by a cell. The glutamate is the most abundant excitatory neurotransmitter in the nervous system.

Identifier: GO:0014047
Parent terms: is a dicarboxylic acid transport; is a acidic amino acid transport; is a secretion by cell; is a nitrogen compound transport
Aspect: biological process
Evidence codes: IEA electronic annotation

Genes annotated directly (3):
- BEST1 (bestrophin 1): involved in, IEA
- GJA1 (gap junction protein alpha 1): involved in, IEA
- KCNK1 (potassium two pore domain channel subfamily K member 1): involved in, IEA
